Organism: Mus musculus
Source: Alliance of Genome Resources disease annotations
Evidence codes: IEA electronic annotation

Associated genes (1):
- Cel (carboxyl ester lipase): implicated via orthology, IEA based on CEL (Hsa)

Further genes annotated to more specific terms (11):
Mfn2 Srp54b Sbds Srp54a Efl1 Tbl1xr1 Srp54c Pes1 Eif6 Serpini2 Rpl3

Disease: lipomatosis
A disorder characterized by the accumulation of encapsulated or unencapsulated tumor-like fatty tissue resembling LIPOMA.
Identifier: DOID:3153
Synonyms: lipomatoses
Parent terms: is a lipid metabolism disorder; is a skin disease
Child terms with annotated genes: Shwachman-Diamond syndrome (9); Pierpont syndrome (1); multiple symmetric lipomatosis (1)
